microRNA set: TNFR1-induced proapoptotic signaling
Species: Homo sapiens
Database: miEAA, miRPathDB Reactome mature

microRNAs (1):
hsa-miR-34a-5p
